Gene set: MP_ABNORMAL_PERIPHERAL_NERVOUS_SYSTEM_REGENERATION
Species: Mus musculus
Database: MSigDB 2026.2.Mm, Mammalian Phenotype Ontology
Description: anomaly in the renewal, repair, and/or regrowth of peripheral nervous system tissue following injury or disease
Exact source: MP:0004220

Members (11):
- Cd36 (CD36 molecule)
- Folh1 (folate hydrolase 1)
- Large1 (LARGE xylosyl- and glucuronyltransferase 1)
- Ngfr (nerve growth factor receptor (TNFR superfamily, member 16))
- Nos1 (nitric oxide synthase 1, neuronal)
- Nos2 (nitric oxide synthase 2, inducible)
- Ntrk2 (neurotrophic tyrosine kinase, receptor, type 2)
- Ptprf (protein tyrosine phosphatase receptor type F)
- Rhoq (ras homolog family member Q)
- Scyl1 (SCY1-like 1 (S. cerevisiae))
- Serpine2 (serine (or cysteine) peptidase inhibitor, clade E, member 2)
